male response to contact defective
Caenorhabditis elegans, WormBase phenotype annotations

The inability of a male to respond properly to a potential mate after contact. In C.elegans, proper response includes apposing the ventral side of his tail to the hermaphrodite's body and swimming backward.

Identifier: WBPhenotype:0004004
Parent terms: is a male mating defective; is a post hermaphrodite contact variant; is a male response to hermaphrodite variant

Genes whose perturbation gives this phenotype (26):
- asb-1 (ATP synthase F(0) complex subunit B1, mitochondrial): (RNAi) WBPaper00024944
- asg-2 (putative ATP synthase subunit g 2, mitochondrial): (RNAi) WBPaper00024944
- atp-2 (ATP synthase subunit beta, mitochondrial): (RNAi) WBPaper00024944
- ccpp-1 (Cytosolic carboxypeptidase 1): (allele) WBPaper00031689
- che-3 (Cytoplasmic dynein 2 heavy chain 1): (allele) WBPaper00003680; (allele) WBPaper00053313
- cil-5: (allele) WBPaper00031689
- cil-7 (CILiary localization): (allele) WBPaper00031689
- cod-3: (allele) WBPaper00053313
- cwp-5 (Coexpressed With Polycystins): (RNAi) WBPaper00036024
- daf-10 (Intraflagellar transport protein 122 homolog): (allele) WBPaper00003680
- daf-19 (RFX-like transcription factor daf-19): (allele) WBPaper00037652
- kin-10 (Casein kinase II subunit beta): (RNAi) WBPaper00027106
- kin-3 (Casein kinase II subunit alpha): (RNAi) WBPaper00027106
- klp-6 (Kinesin-like protein): (allele) WB:WBVar00600718
- lov-1 (Location of vulva defective 1): (allele) WBPaper00003680
- lov-3: (allele) WBPaper00053325
- mab-21 (Protein male abnormal 21): (allele) WBPaper00053313
- nphp-1 (Nephrocystin-1-like protein): (allele) WB:WBVar00250673; (RNAi) WBPaper00025119
- nphp-4 (uncharacterized protein): (RNAi) WBPaper00025119
- osm-1 (Intraflagellar transport protein osm-1): (allele) WBPaper00003680
- osm-5 (Intraflagellar transport protein 88 homolog): (allele) WBPaper00003680
- osm-6 (Intraflagellar transport protein 52 C-terminal domain-containing protein): (allele) WBPaper00003680
- pdf-1 (Pigment dispersing factor homolog pdf-1): (allele) WBPaper00041718
- pdfr-1 (Calcitonin receptor-like protein 1): (allele) WBPaper00041718
- pkd-2 (Polycystin-2): (allele) WBPaper00031689; (allele) WBPaper00053312
- xbx-1 (Cytoplasmic dynein 2 light intermediate chain 1): (allele) WBPaper00031689
